GSK3B (glycogen synthase kinase 3 beta)
Homo sapiens, KEA3, HIPPIE library

Content: binding partners from HIPPIE

Interacting proteins (449):
SHROOM3 CLASP2 HSPA5 BICD2 POLR2B SACK1D HSPA9 XPNPEP1 TLE1 BRIX1 DRC9 PRKDC SMAD3 PRSS3 MAPT FKBP14 YWHAZ DHX34 FBN3 LRP1 HDAC4 EEF1A1 DKK3 BHLHE41 XPO6
PTK2 SOX10 SMARCA5 SF3A1 KLF5 CREM GSK3A PBK RPF2 ARHGEF11 E2F1 DNMT1 MAP1B STON1 KIDINS220 SEC16A SNRNP70 PIM2 DST HNRNPD GYS1 PRUNE1 ERG28 EIF2B5 CTNNB1
NUB1 CREB3 BZW2 DEFA5 DNAJC13 MYCN GRB14 TSC2 DCD RPL29 SLA PCM1 PRKAR1A PPID YBX1 DAB2IP CD274 DVL3 RELB CCP110 PRRC2C RAI1 AR PPP6R3 DZIP1
WDR62 ILKAP IGSF21 PRKACB SP1 LARP1B IKBKG MAP7D3 RPL8 CLEC3B RPS23 MAP1A MAZ PSME3 MAP4 NIN MAP2K5 NFATC1 FOXM1 RPL39 GLI2 MACF1 MAP3K11 TBK1 RPL23A
VTA1 CREB1 RPL31 RPS6 RPL27A KIF5B SMYD2 HADHB CEP350 ERBIN GIPC1 RASSF1 GJB5 KLF2 TPGS1 TUBB1 AAVS1 RPS16 CEP43 DCP1B MASP1 MITF HSP90AB1 CEBPZ U2AF1
NFE2L3 MYH9 NOTCH1 GAPDH MAP3K1 TUBA1A RPS4X CCNE1 H1-6 UBE3A PTN DDX5 LRRC49 CLNS1A RGS22 PRKX HDAC6 GPR39 NFATC2 APC2 MED24 NDRG1 PPP2R5D PRKCZ HRNR
KRABD3 ENTPD6 LRP6 SMURF2 DNM1L PRKCA AKT2 MTF2 DCP1A OFD1 CCND1 RPS2 SGK3 PRKAR1B RSU1 RCAN1 MDM2 DYNC1I1 GBP2 ADAP1 PPP3CC VPS51 OGT CABYR UBR1
AKT1 TP53 DCTN2 WSB1 ADIRF YWHAQ SNCA PEX5 XIAP NOTCH2 DDIT4 NOTCH3 MAPK1 RICTOR AXIN1 CADM1 PPP3CA TPPP FIBP LRRK2 TRAF2 MID1IP1 STYK1 UBXN2B RPLP1
BAX PRDX1 SAP30BP EPM2A GSK3B GNB2 TRIM29 CTNND1 GYS2 CEP152 KIAA1191 FZD1 SNAI2 EGLN3 OGA CEBPA KDM1A RPS11 ERCC4 FEN1 DHX36 RELA YAP1 RPS27A MICAL1
RPS29 DLG5 ARRB1 DCTN3 EEF1G MARK2 CDC37 DDX20 PIN1 CCDC138 FBXO7 MYC SPAG5 ZNF135 CDKN1B KANK1 TMEM132A PXN HECTD1 ZNF746 QARS1 GEMIN4 DPYSL2 CCDC6 PRKAR2A
TBC1D4 SNRPN H1-2 ACLY ZHX1 DYNLL1 KRT90P APC RXRA HAX1 CEBPD HSPA8 MAP3K2 PPP1CA ACACA PTPN1 FZD5 AMER1 UFM1 RPL36A CAMSAP3 NFKB1 PPP1CB CIITA MCL1
TSC1 TONSL DISC1 TOP2A ATF3 PFKFB4 SMAD1 SNCAIP ZKSCAN2 ACSBG1 DEFA1 BTRC AKAP11 QPCTL NT5C3A VIM EDC3 ATXN3 PRKACG FRAT2 CDK5 SF3B1 RPL23 TRAP1 COPS5
STRAP UPF3A H1-4 VPS13D HAUS5 TAFAZZIN ACTBL2 BICD1 AURKA NBR1 NSFL1C PPP2CA EWSR1 CDH1 SP7 PPP1CC RPL37 HSPA4 PTBP3 SGK1 DNMT3L NFE2L2 IVNS1ABP CEP131 BCL2L1
PRKACA SAMHD1 RPS24 PDE4D CPN2 FXR1 SPTBN4 PPARGC1A ILK PCAT1 EPB41L3 SYNE4 IGF2BP1 FAU MAP2K7 HPT PRKCB PTPN11 TMEM44 LMO4 ANKRD6 CEBPB FIP1L1 RPL36AL SMARCA2
BAIAP2L1 HAUS4 RPS14 APP MAP3K4 RPL19 TRAK1 NRBP1 RPL35 RPS19 CST6 CRELD2 RBPJ DEAF1 MPP1 H1-10 CHD3 AMMECR1 HSD17B4 BIRC2 FOXO1 LUC7L2 ATG2B RPL37A NFE2L1
TUBG1 XPO1 DELEC1 GSKIP FBXW7 DVL2 NUFIP1 EYA1 NCOA3 SPICE1 ALMS1 NUP205 MCCC2 AKT3 CSAD USP48 PPP6R1 PIAS1 FRAT1 IGHM ELP1 NAT9 ACTL6B KANK2 BCL3
SREBF1 MTOR FBXW11 SUGT1 AXIN2 ZNF281 SNAI1 HSP90AA1 SOX9 RBM33 RPL13 STK11 MRTFA SWAP70 CRYBG3 JUN CENPB MYOCD UBE2D1 RNF220 FUS SFPQ PPP1R2 DCTN1 RCAN2
MUC1 TRAK2 BIRC3 DACT1 TSKS CSF3R KHSRP UBXN6 ASRGL1 ELAVL1 HECW2 UBR5 CDX2 PHLPP1 ITLN1 LTV1 ZNF227 BAG6 CREB3L3 PIK3R1 EFTUD2 BEX1 DUSP9 ZFPM1
